# phosphatidic acid transfer activity

Organism: Macaca mulatta
Source: Gene Ontology annotations
Aspect: molecular function
Evidence codes: IBA biological aspect of ancestor; IEA electronic annotation

Removes a phosphatidic acid from a membrane or a monolayer lipid particle, transports it through the aqueous phase while protected in a hydrophobic pocket, and brings it to an acceptor membrane or lipid particle. Phosphatidic acid refers to a glycophospholipids with, in general, a saturated fatty acid bonded to carbon-1, an unsaturated fatty acid bonded to carbon-2, and a phosphate group bonded to carbon-3.

Genes annotated directly (6):
- PRELID2 (PRELI domain containing 2): enables, IBA
- PRELID3B (PRELI domain containing 3B): enables, IBA
- TRIAP1 (TP53 regulated inhibitor of apoptosis 1): contributes to, IBA; IEA
- PLTP (phospholipid transfer protein): enables, IEA; IBA
- PRELID3A (PRELI domain containing 3A): enables, IEA; IBA
- PRELID1 (PRELI domain containing 1): enables, IBA | contributes to, IEA

Identifier: GO:1990050
Synonyms: intermembrane PA transfer activity; phosphatidic acid carrier activity
Parent terms: is a phospholipid transfer activity
